Organism: Homo sapiens
Source: Enrichr library Cancer Cell Line Encyclopedia
Set type: genes highly expressed in a cancer cell line relative to other lines
Resource: https://portals.broadinstitute.org/ccle/home

Genes (277):
MARCHF11, MARCHF6, ADCY2, ADI1, AK9, ANKRD6, AOC1, ASCL1, ASTN2, ATP4B, ATP8A2, ATP9B, B3GALT2, B3GAT1, BAALC, BTN1A1, C4orf54, CA10, CACNA1A, CALCA, CALCB, CBFA2T2, CDKN2D, CEACAM5, CELF4,
CFAP95, CHGA, CHGB, CHRM4, CIMAP3, CIROZ, CKM, CLIC6, CLXN, CNTD1, CNTN4, CNTNAP2, CNTNAP5, COL22A1, COL9A1, COLCA1, CPNE4, CRACDL, CRHR1, CRISP2, CRISP3, CRTAC1, CRYBA2, CXXC4, CYP1A1,
CYP2E1, DAPL1, DDC, DIRAS2, DLK1, DLL1, DLL3, DMC1, DNALI1, DPP10, DRC8, DYDC1, DYDC2, EFCC1, ELAPOR1, ELAVL3, ELAVL4, ESRRG, EXTL3, FAM3B, FGF12, FGF14, FMO5, FMOD, FOXJ3,
FRAS1, FUT9, GABRR1, GADD45G, GNAO1, GNGT1, GPC5, GRIK3, GRP, HCN3, HEPACAM2, HES5, HMX2, HOXD1, HOXD10, HOXD11, HOXD13, HOXD8, HS3ST6, HTR3A, ICA1, IFT70B, IGSF21, ILDR2, INSM1,
ITGA9, JHY, KCNA1, KCNB2, KCND2, KCNH7, KCNJ6, KCNK3, KCNMB2, KIAA0087, KIAA0319, KIF19, KIF5C, KIRREL2, KIRREL3, KLHL35, KLHL41, KLK11, KLK12, KRT40, LCA5, LFNG, LGSN, LHFPL1, LOC100505920,
LOC100505946, LOC100506126, LOC100506289, LOC100506421, LOC100506798, LOC100506827, LOC100507186, LOC100507224, LOC100507353, LOC146336, LOC255167, LOC283731, LOC285084, LOC285548, LOC285878, LOC388780, LOC389023, LOC401022, LOC401176, LOC440173, LOC441869, LOC643733, LOC643837, LOC645321, LOC729296,
LRP4, MAP6, MAPK10, MAPK8IP1, MCF2L2, MIAT, MICAL2, MMP26, MOV10L1, MS4A8, MTMR9LP, MTURN, NDST4, NEUROG3, NKAIN2, NKX2-1, NKX2-2, NLRP4, NOL4, NPPA, NPTX1, NR0B2, NRXN1, NSG2, NYAP2,
OR51E1, OR51E2, OTP, OXGR1, PABPC5, PAH, PCDH17, PCDH8, PCDHB3, PCSK1, PCSK2, PEX5L, PGAP1, PHYHIPL, PLD5, PLEKHB1, PNMA8B, PON1, POU4F1, PPM1N, PRAC2, PROX1, PRPH, PTPRN, PUM1,
RASL11B, RASSF6, RBFOX1, RBP4, REV3L, RGS7, RIBC2, RIC3, RIMBP2, RIMKLA, RIPPLY3, RNF183, RSPH1, RUNDC3A, RYR3, SALL3, SCG3, SCGB2A1, SCGN, SCN2A, SCN3A, SCNN1G, SDK1, SEC11C, SEZ6,
SEZ6L, SFTA3, SH3GL2, SLC35E2A, SLC36A4, SLC38A11, SMAD9, SMOC2, SMPD3, SNCAIP, SOX1, SOX30, SOX6, SP8, SPATA6, SPHKAP, SPMIP5, SPMIP6, SRPK3, SSTR1, ST18, ST6GAL2, ST8SIA5, STPG1, STXBP5L,
SYT13, SYT4, TAGLN3, TAL2, TCERG1L, TMEM108, TMEM176A, TMEM176B, TMEM255B, TOX, TP73, TPH1, TPPP, TPPP3, UBE2QL1, UCN3, UNC80, WDR49, WDTC1, WIF1, WIPF3, YTHDF2, ZBTB7C, ZBTB8B, ZFR2,
ZMAT4, ZNF684

Gene list: DMS153 LUNG
